Organism: Homo sapiens
Source: miEAA, TransmiR Transcription factors precursor

microRNAs (53):
- hsa-mir-10396a
- hsa-mir-10522
- hsa-mir-106b
- hsa-mir-12136
- hsa-mir-1233-1
- hsa-mir-1251
- hsa-mir-153-1
- hsa-mir-153-2
- hsa-mir-155
- hsa-mir-210
- hsa-mir-25
- hsa-mir-26b
- hsa-mir-29b-2
- hsa-mir-29c
- hsa-mir-3128
- hsa-mir-3137
- hsa-mir-3648-2
- hsa-mir-3922
- hsa-mir-4251
- hsa-mir-4470
- hsa-mir-4485
- hsa-mir-4522
- hsa-mir-4648
- hsa-mir-4668
- hsa-mir-4730
- hsa-mir-4756
- hsa-mir-5009
- hsa-mir-5094
- hsa-mir-5584
- hsa-mir-561
- hsa-mir-5684
- hsa-mir-5707
- hsa-mir-590
- hsa-mir-595
- hsa-mir-601
- hsa-mir-6079
- hsa-mir-6090
- hsa-mir-613
- hsa-mir-661
- hsa-mir-6728
- hsa-mir-6761
- hsa-mir-6785
- hsa-mir-6787
- hsa-mir-6809
- hsa-mir-6811
- hsa-mir-6814
- hsa-mir-6815
- hsa-mir-6823
- hsa-mir-6830
- hsa-mir-7107
- hsa-mir-7150
- hsa-mir-7974
- hsa-mir-93

microRNA set: ARNT
